Corpus_callosum (part 3 of 3)
Homo sapiens, Enrichr library Jensen TISSUES

Set type: genes or proteins expressed in a tissue or cell type
Resource: http://tissues.jensenlab.org/

Genes, continued:
QSOX1, QSOX2, QTMAN, QTRT1, R3HCC1, R3HDM1, R3HDM4, RAB10, RAB11A, RAB11B, RAB11FIP2, RAB11FIP5, RAB14, RAB15, RAB18, RAB19, RAB1A, RAB1B, RAB21, RAB23, RAB26, RAB27B, RAB29, RAB2A, RAB2B,
RAB30, RAB31, RAB33A, RAB33B, RAB34, RAB35, RAB39B, RAB3A, RAB3D, RAB3GAP1, RAB3GAP2, RAB3IL1, RAB3IP, RAB40B, RAB40C, RAB4A, RAB4BP, RAB5A, RAB5B, RAB5C, RAB6A, RAB6B, RAB6C, RAB7A, RAB8A,
RAB9A, RAB9B, RABAC1, RABEP1, RABEP2, RABEPK, RABGAP1, RABGAP1L, RABGGTA, RABGGTB, RABL2A, RABL3, RAC1, RACK1, RAD1, RAD17, RAD21, RAD23A, RAD23B, RAD50, RAD51D, RAD52, RAD54L2, RAD9A, RADIL,
RAE1, RAF1, RAI1, RAI14, RALA, RALB, RALBP1, RALGAPA1, RALGDS, RALGPS1, RALY, RALYL, RAMP1, RAMP2, RAN, RANBP1, RANBP10, RANBP2, RANBP3, RANBP3L, RANBP6, RANBP9, RANGAP1, RANGRF, RAP1A,
RAP1B, RAP1GAP2, RAP1GDS1, RAP2A, RAP2B, RAP2C, RAPGEF2, RAPGEF3, RAPGEFL1, RAPH1, RARRES2, RARS1, RASA1, RASA3, RASA4, RASAL1, RASAL2, RASAL3, RASD1, RASD2, RASGEF1A, RASGEF1B, RASGEF1C, RASGRF1, RASGRF2,
RASGRP1, RASGRP2, RASGRP3, RASL10B, RASL12, RASSF1, RASSF2, RASSF3, RASSF4, RASSF5, RASSF8, RAVER2, RAX, RB1, RB1CC1, RBAK, RBBP4, RBBP5, RBBP6, RBBP7, RBBP9, RBCK1, RBFA, RBFOX2, RBL2,
RBM10, RBM12B, RBM12B-AS1, RBM14, RBM15, RBM15B, RBM17, RBM18, RBM23, RBM26, RBM27, RBM28, RBM3, RBM39, RBM42, RBM48, RBM4B, RBM5, RBM6, RBM7, RBM8A, RBMS2, RBMX, RBP1, RBP3,
RBP4, RBP7, RBPJ, RBSN, RC3H1, RCAN1, RCAN2, RCAN3, RCBTB1, RCC1, RCC2, RCE1, RCN1, RCN2, RCOR2, RCOR3, RCSD1, RCVRN, RDH11, RDH13, RDH14, RDX, REC8, RECK, RECQL5,
REEP1, REEP2, REEP6, RELA, RELCH, RELL1, RELL2, RELT, REM2, RENBP, REPIN1, REPS1, REPS2, RER1, RERE, RETREG1, RETREG2, RETREG3, RETSAT, REV1, REV3L, REX1BD, REXO1, REXO2, REXO4,
RFC1, RFC2, RFC5, RFFL, RFK, RFNG, RFPL1, RFPL2, RFPL3, RFT1, RFTN2, RFX1, RFX4, RFX5, RFX7, RFXANK, RFXAP, RGCC, RGL1, RGL4, RGMA, RGMB, RGPD8, RGS1, RGS10,
RGS11, RGS12, RGS14, RGS16, RGS2, RGS20, RGS3, RGS4, RGS5, RGS7, RGS9, RHAG, RHBDD1, RHBDD2, RHBDD3, RHBDF2, RHBDL1, RHBDL2, RHBDL3, RHCE, RHEB, RHNO1, RHOB, RHOBTB2, RHOBTB3,
RHOC, RHOG, RHOQ, RHOT2, RHOU, RHPN1, RIC3, RIC8A, RIC8B, RIF1, RIGI, RILPL2, RIMBP2, RIMKLA, RIMKLB, RIMS1, RIMS3, RIMS4, RIN2, RING1, RINT1, RIOK1, RIOK3, RIPK1, RIPOR1,
RIPOR2, RIT1, RITA1, RLF, RLIG1, RLIM, RMC1, RMDN1, RMDN3, RMND5A, RMP64, RNASE1, RNASE6, RNASEH1, RNASEH2B, RNASEH2C, RNASEK-C17orf49, RND2, RNF10, RNF103, RNF11, RNF111, RNF112, RNF114, RNF115,
RNF123, RNF126, RNF13, RNF130, RNF138, RNF139, RNF14, RNF141, RNF144A, RNF145, RNF146, RNF149, RNF157, RNF166, RNF167, RNF168, RNF169, RNF170, RNF180, RNF181, RNF182, RNF185, RNF19A, RNF19B, RNF20,
RNF214, RNF215, RNF220, RNF24, RNF25, RNF26, RNF31, RNF38, RNF40, RNF41, RNF44, RNF5, RNF8, RNFT2, RNGTT, RNH1, RNMT, RNPEP, RNPEPL1, RNPS1, RO60, ROBO1, ROBO2, ROBO3, ROCK1,
ROCK2, ROGDI, ROM1, ROMO1, ROPN1, RORA, RORB, RPA1, RPAP3, RPE, RPF1, RPF2, RPH3A, RPIA, RPL10, RPL10A, RPL10L, RPL11, RPL12, RPL13, RPL13A, RPL14, RPL15, RPL18, RPL18A,
RPL19, RPL21, RPL22, RPL23A, RPL24, RPL26, RPL27, RPL28, RPL29, RPL30, RPL31, RPL32, RPL34, RPL35, RPL36, RPL37, RPL37A, RPL38, RPL39, RPL3L, RPL4, RPL41, RPL5, RPL6, RPL7,
RPL8, RPL9, RPLP0, RPLP2, RPN1, RPN2, RPP21, RPP25L, RPP38-DT, RPRD1A, RPRD1B, RPRD2, RPRM, RPS11, RPS12, RPS13, RPS14, RPS15, RPS15A, RPS16, RPS19, RPS19BP1, RPS2, RPS20, RPS21,
RPS23, RPS24, RPS25, RPS26, RPS27, RPS27A, RPS27L, RPS28, RPS29, RPS3, RPS3A, RPS4X, RPS5, RPS6KA1, RPS6KA2, RPS6KA3, RPS6KA4, RPS6KA5, RPS6KB1, RPS6KB2, RPS6KC1, RPS6KL1, RPS7, RPS8, RPS9,
RPSA, RPTOR, RPUSD3, RPUSD4, RRAGA, RRAGC, RRAGD, RRBP1, RRM1, RRM2, RRM2B, RRN3, RRP12, RRP36, RRP8, RRP9, RRS1, RSBN1, RSBN1L, RSF1, RSL1D1, RSL24D1, RSPH3, RSPH4A, RSPRY1,
RSRC1, RSRC2, RSRP1, RSU1, RTBDN, RTCA, RTCB, RTEL1-TNFRSF6B, RTF1, RTF2, RTKN, RTL6, RTL8C, RTN1, RTN2, RTN3, RTN4, RTN4RL2, RTRAF, RTTN, RUFY1, RUFY3, RUNDC1, RUNDC3A, RUNX1T1,
RUSC1, RUSC2, RUSF1, RUVBL1, RUVBL2, RWDD1, RWDD2A, RWDD2B, RWDD4, RXRA, RXRB, RXRG, RYBP, RYK, RYR1, RYR2, RYR3, S100A1, S100A10, S100A11, S100A6, S100B, S100PBP, S1PR1, S1PR5,
SAC3D1, SACM1L, SACS, SAE1, SAFB2, SALL1, SALL2, SALL4, SAMD1, SAMD10, SAMD14, SAMD4A, SAMD4B, SAMD8, SAMHD1, SANBR, SAP130, SAP18, SAP30, SAP30BP, SAP30L, SAPCD2, SAR1A, SAR1B, SARAF,
SARM1, SARS1, SARS2, SART1, SART3, SASH1, SAT1, SAT2, SATB1, SATB2, SATL1, SAV1, SAXO4, SAXO5, SBDS, SBF1, SBF2, SBNO2, SC5D, SCAF1, SCAF11, SCAF8, SCAI, SCAMP2, SCAMP3,
SCAMP5, SCAND1, SCAP, SCAPER, SCARA3, SCARB1, SCARB2, SCCPDH, SCD, SCD5, SCG2, SCG3, SCG5, SCLT1, SCLY, SCMH1, SCN1A, SCN1B, SCN2A, SCN2B, SCN3B, SCN4B, SCN8A, SCNM1, SCNN1A,
SCO1, SCO2, SCP2, SCPEP1, SCRN3, SCUBE3, SCYL1, SCYL2, SCYL3, SDAD1, SDC2, SDC3, SDC4, SDCBP, SDCCAG8, SDE2, SDF2, SDHA, SDHAF2, SDHAF4, SDHB, SDHC, SDHD, SDR39U1, SDR42E2,
SDS, SEC13, SEC14L1, SEC14L2, SEC14L5, SEC22C, SEC23A, SEC23B, SEC23IP, SEC24A, SEC24B, SEC24C, SEC31A, SEC31B, SEC62, SEC63, SEH1L, SEL1L, SELE, SELENBP1, SELENOI, SELENOK, SELENOM, SELENON, SELENOO,
SELENOS, SELPLG, SEMA3C, SEMA3F, SEMA3G, SEMA4B, SEMA4F, SEMA4G, SEMA5A, SEMA5B, SEMA6A, SEMA6B, SEMA6D, SEMA7A, SEPHS1, SEPHS2, SEPTIN1, SEPTIN10, SEPTIN11, SEPTIN2, SEPTIN3, SEPTIN4, SEPTIN5, SEPTIN7, SERAC1,
SERBP1, SERF1A, SERF2, SERINC3, SERINC5, SERP1, SERPINA1, SERPINB1, SERPINB6, SERPINB9, SERPIND1, SERPINE1, SERPINE2, SERPINF1, SERPING1, SERPINH1, SERPINI1, SERTAD4, SESN1, SESN3, SESTD1, SET, SETBP1, SETD1A, SETD1B,
SETD3, SETD4, SETD6, SETDB1, SETMAR, SETX, SEZ6, SEZ6L, SF1, SF3A1, SF3A2, SF3A3, SF3B1, SF3B2, SF3B3, SF3B4, SF3B5, SFMBT2, SFPQ, SFRP1, SFRP2, SFRP4, SFRP5, SFSWAP, SFT2D1,
SFT2D2, SFT2D3, SFTPA2, SFTPC, SFXN1, SFXN2, SFXN5, SGCB, SGCE, SGF29, SGIP1, SGK1, SGK2, SGMS1, SGPL1, SGSM1, SGSM2, SGSM3, SGTA, SGTB, SH2B1, SH2D2A, SH2D3C, SH3BGRL, SH3BGRL2,
SH3BP2, SH3BP4, SH3BP5, SH3BP5L, SH3D19, SH3GL1, SH3GL2, SH3GL3, SH3GLB1, SH3GLB2, SH3KBP1, SH3PXD2A, SH3PXD2B, SH3RF1, SH3TC1, SH3TC2, SH3YL1, SHANK1, SHANK2, SHARPIN, SHB, SHC1, SHC3, SHC4, SHCBP1L,
SHF, SHFL, SHH, SHISA4, SHISA5, SHISAL1, SHKBP1, SHLD2, SHMT1, SHOC2, SHPRH, SHROOM1, SHROOM2, SHROOM4, SHTN1, SIAH1, SIDT1, SIDT2, SIGLEC10, SIGLEC8, SIGMAR1, SIK1, SIK2, SIK3, SIKE1,
SIMC1, SIN3A, SIN3B, SIPA1, SIPA1L1, SIPA1L2, SIPA1L3, SIRAL1, SIRAL2, SIRPA, SIRPB1, SIRPB2, SIRT1, SIRT2, SIRT3, SIRT5, SIRT6, SIVA1, SIX4, SKI, SKIC2, SKIC3, SKIC8, SKIL, SKP1,
SKP2, SLA, SLAIN1, SLAIN2, SLC10A3, SLC11A1, SLC11A2, SLC12A2, SLC12A4, SLC12A5, SLC12A6, SLC12A9, SLC13A3, SLC13A4, SLC14A1, SLC15A2, SLC15A3, SLC15A4, SLC16A1, SLC16A11, SLC16A2, SLC16A4, SLC16A5, SLC16A6, SLC17A5,
SLC17A6, SLC17A7, SLC18B1, SLC19A1, SLC1A2, SLC1A3, SLC1A4, SLC20A1, SLC20A2, SLC22A15, SLC22A17, SLC22A23, SLC23A1, SLC24A2, SLC24A4, SLC25A1, SLC25A13, SLC25A15, SLC25A16, SLC25A18, SLC25A23, SLC25A25, SLC25A26, SLC25A27, SLC25A28,
SLC25A29, SLC25A3, SLC25A33, SLC25A35, SLC25A36, SLC25A37, SLC25A38, SLC25A4, SLC25A41, SLC25A42, SLC25A44, SLC25A46, SLC25A5, SLC25A51, SLC25A6, SLC26A10P, SLC26A11, SLC27A1, SLC27A4, SLC29A1, SLC29A2, SLC29A4, SLC2A1, SLC2A3, SLC2A4RG,
SLC2A5, SLC2A6, SLC2A8, SLC30A1, SLC30A10, SLC30A3, SLC30A4, SLC30A5, SLC30A6, SLC30A9, SLC31A1, SLC31A2, SLC32A1, SLC33A1, SLC33A2, SLC35A2, SLC35A4, SLC35A5, SLC35B1, SLC35B2, SLC35B4, SLC35D1, SLC35D2, SLC35E1, SLC35E2A,
SLC35E3, SLC35F5, SLC35H1, SLC36A1, SLC37A3, SLC38A1, SLC38A12, SLC38A2, SLC38A5, SLC38A7, SLC39A1, SLC39A10, SLC39A11, SLC39A12, SLC39A3, SLC39A4, SLC39A6, SLC39A7, SLC39A9, SLC3A1, SLC3A2, SLC41A1, SLC41A2, SLC41A3, SLC43A2,
SLC43A3, SLC44A2, SLC45A1, SLC45A3, SLC45A4, SLC46A1, SLC46A2, SLC46A3, SLC48A1, SLC49A3, SLC49A4, SLC4A10, SLC4A1AP, SLC4A2, SLC4A3, SLC4A4, SLC4A7, SLC4A8, SLC5A11, SLC5A2, SLC5A5, SLC5A6, SLC5A7, SLC60A1, SLC66A1,
SLC67A1, SLC67A2, SLC68A1, SLC6A1, SLC6A11, SLC6A12, SLC6A6, SLC6A8, SLC6A9, SLC71A1, SLC71A2, SLC71A3P, SLC75A1, SLC7A1, SLC7A11, SLC7A14, SLC7A5, SLC7A6, SLC7A8, SLC8A1, SLC8A2, SLC8B1, SLC9A1, SLC9A3, SLC9A6,
SLC9A7, SLC9A8, SLC9A9, SLC9B2, SLC9D1, SLCO1A2, SLCO2B1, SLCO3A1, SLF1, SLF2, SLFN5, SLIRP, SLIT1, SLIT2, SLIT3, SLITRK1, SLITRK2, SLITRK4, SLK, SLMAP, SLTM, SLU7, SLX4, SMAD1, SMAD2,
SMAD3, SMAD4, SMAD5, SMAD9, SMAP1, SMAP2, SMARCA1, SMARCA2, SMARCA4, SMARCA5, SMARCAD1, SMARCAL1, SMARCB1, SMARCC1, SMARCC2, SMARCD1, SMARCD2, SMARCD3, SMARCE1, SMC1A, SMC2, SMC3, SMC4, SMC5, SMC6,
SMCO4, SMCR8, SMDT1, SMG5, SMG6, SMG7, SMG9, SMIM14, SMIM29, SMIM43, SMIM7, SMN1, SMNDC1, SMOC1, SMOX, SMPD1, SMPD2, SMPD4, SMS, SMTN, SMU1, SMUG1, SMYD2, SMYD4, SMYD5,
SNAP23, SNAP25, SNAP29, SNAP47, SNAP91, SNAPC2, SNAPC3, SNAPC4, SNAPC5, SNAPIN, SNCA, SNCB, SNCG, SND1, SNF8, SNHG32, SNIP1, SNN, SNPH, SNRK, SNRNP200, SNRNP25, SNRNP27, SNRNP40, SNRNP48,
SNRNP70, SNRPA, SNRPA1, SNRPB2, SNRPC, SNRPD1, SNRPD2, SNRPD3, SNRPE, SNRPG, SNTA1, SNU13, SNURF, SNX1, SNX10, SNX11, SNX12, SNX13, SNX14, SNX15, SNX17, SNX18, SNX19, SNX21, SNX22,
SNX25, SNX27, SNX29, SNX3, SNX32, SNX33, SNX4, SNX5, SNX6, SNX8, SNX9, SOBP, SOCS2, SOCS3, SOCS4, SOCS5, SOCS7, SOD1, SOD2, SOD3, SON, SORBS1, SORBS2, SORD, SORL1,
SORT1, SOS1, SOS2, SOWAHA, SOX1, SOX10, SOX13, SOX18, SOX2, SOX21, SOX3, SOX4, SOX5, SOX6, SOX8, SOX9, SP100, SP2, SP7, SPACA9, SPACDR, SPAG11B, SPAG7, SPAG8, SPAG9,
SPANXC, SPARC, SPARCL1, SPART, SPAST, SPATA13, SPATA2, SPATA20, SPATA3, SPATA33, SPATA46, SPATA6, SPATA7, SPATC1L, SPATS2, SPATS2L, SPCS2, SPDL1, SPDYE1, SPDYE3, SPECC1, SPECC1L, SPEF1, SPEG, SPEN,
SPG11, SPG21, SPG7, SPHK2, SPHKAP, SPI1, SPIDR, SPIN1, SPINDOC, SPINT2, SPIRE1, SPIRE2, SPMIP2, SPMIP4, SPMIP6, SPNS1, SPNS2, SPNS3, SPOCK1, SPOCK2, SPOCK3, SPOP, SPOUT1, SPP1, SPPL2A,
SPPL3, SPRED1, SPRED2, SPRING1, SPRR1B, SPRR4, SPRY2, SPRYD3, SPRYD4, SPRYD7, SPSB3, SPTAN1, SPTB, SPTBN1, SPTBN2, SPTBN4, SPTLC1, SPTLC2, SPTSSA, SPTY2D1, SPZ1, SQLE, SQSTM1, SRA1, SRC,
SRCAP, SRCIN1, SRD5A1, SRD5A3, SREBF1, SREBF2, SREK1, SRF, SRFBP1, SRGAP1, SRGAP2, SRI, SRM, SRP14, SRP19, SRP54, SRP68, SRP72, SRP9, SRPK1, SRPK2, SRPK3, SRPRA, SRPX, SRR,
SRRM1, SRRM2, SRRM4, SRSF1, SRSF11, SRSF2, SRSF3, SRSF4, SRSF5, SRSF6, SRSF7, SRSF9, SRXN1, SS18, SS18L1, SS18L2, SSB, SSBP1, SSBP2, SSBP3, SSBP4, SSH1, SSH2, SSH3, SSNA1,
SSPN, SSR1, SSR2, SSR3, SSR4, SSRP1, SST, SSTR1, SSTR2, SSTR4, SSX2IP, SSX4, ST13, ST18, ST3GAL2, ST3GAL3, ST3GAL4, ST3GAL5, ST3GAL6, ST6GAL1, ST6GAL2, ST6GALNAC3, ST6GALNAC4, ST6GALNAC6, ST8SIA1,
ST8SIA3, ST8SIA5, STAB1, STAG1, STAG2, STAG3, STAM, STAM2, STAMBP, STARD10, STARD13, STARD3, STARD3NL, STARD5, STARD7, STARD9, STAT1, STAT2, STAT3, STAT5B, STAT6, STAU1, STAU2, STEAP2, STEEP1,
STIM1, STIM2, STIP1, STK10, STK11, STK11IP, STK16, STK17A, STK17B, STK25, STK26, STK32C, STK33, STK35, STK36, STK38L, STK39, STK4, STMN1, STMN3, STMN4, STN1, STOM, STOML1, STOML2,
STON2, STOX1, STOX2, STPG1, STRADB, STRBP, STRIP1, STRIP2, STRN, STRN4, STS, STT3A, STT3B, STUB1, STX10, STX11, STX12, STX16, STX18, STX1A, STX1B, STX2, STX3, STX4, STX5,
STX6, STX7, STX8, STXBP1, STXBP3, STXBP5, STXBP5L, STXBP6, SUCLA2, SUCLG1, SUCO, SUDS3, SUGP1, SUGP2, SUGT1, SULT1A1, SULT1A2, SULT1A3, SULT4A1, SUMO1, SUMO2, SUMO3, SUN1, SUN2, SUOX,
SUPT16H, SUPT20H, SUPT4H1, SUPT5H, SUPT6H, SUPV3L1, SURF1, SURF2, SURF4, SURF6, SUSD1, SUSD2, SUSD3, SUSD4, SV2A, SV2B, SV2C, SVIL, SVOP, SWAP70, SWI5, SWSAP1, SWT1, SYAP1, SYF2,
SYK, SYMPK, SYN1, SYN3, SYNC, SYNCRIP, SYNDIG1, SYNE1, SYNE3, SYNGAP1, SYNGR1, SYNGR2, SYNGR3, SYNJ1, SYNJ2, SYNJ2BP, SYNPO, SYNPO2, SYNPO2L, SYNPR, SYNRG, SYP, SYPL1, SYS1, SYT1,
SYT11, SYT13, SYT14, SYT15, SYT17, SYT2, SYT3, SYT4, SYT5, SYT7, SYT8, SYT9, SYTL2, SYVN1, SZRD1, TAB1, TAB2, TAB3, TAC3, TACC1, TADA1, TADA2A, TADA2B, TADA3, TAF1,
TAF10, TAF11, TAF12, TAF15, TAF1C, TAF1D, TAF1L, TAF2, TAF3, TAF4, TAF5L, TAF6L, TAF7, TAF8, TAF9B, TAFA1, TAFAZZIN, TAGAP, TAGLN, TAGLN2, TAL1, TALDO1, TAMALIN, TAMM41, TANC1,
TANGO2, TANGO6, TAOK1, TAOK2, TAOK3, TAP1, TAPBP, TAPBPL, TAPT1, TARBP1, TARDBP, TARS1, TARS2, TARS3, TAS2R14, TAS2R39, TASOR, TASOR2, TATDN1, TAX1BP1, TAX1BP3, TBC1D10B, TBC1D12, TBC1D13, TBC1D14,
TBC1D15, TBC1D17, TBC1D2, TBC1D22A, TBC1D24, TBC1D25, TBC1D2B, TBC1D3, TBC1D32, TBC1D4, TBC1D5, TBC1D7, TBC1D9, TBC1D9B, TBCA, TBCB, TBCC, TBCCD1, TBCD, TBCE, TBCEL, TBCK, TBKBP1, TBL1X, TBL2,
TBP, TBPL1, TBR1, TBX10, TBXT, TCAF1, TCAIM, TCAP, TCEA1, TCEA2, TCEAL1, TCEAL2, TCEAL3, TCEAL4, TCEAL7, TCEAL8, TCEAL9, TCEANC2, TCERG1, TCERG1L, TCF12, TCF15, TCF20, TCF3, TCF4,
TCF7, TCF7L2, TCFL5, TCHP, TCIM, TCN2, TCP1, TCP11L1, TCP11L2, TCTA, TCTN1, TDP2, TDRD3, TDRD7, TDRKH, TEAD1, TEAD3, TECPR1, TECR, TEF, TEFM, TEKT2, TELO2, TENM2, TENT2,
TENT4A, TENT4B, TEP1, TEPSIN, TERF1, TERF2, TERF2IP, TESC, TESK1, TESK2, TESMIN, TESPA1, TET1, TET2, TEX10, TEX13B, TEX15, TEX2, TEX261, TF, TFAP2A, TFAP2B, TFAP2E, TFAP4, TFB2M,
TFCP2, TFDP1, TFDP2, TFE3, TFEB, TFG, TFIP11, TFPT, TFRC, TGDS, TGFA, TGFB1, TGFB2, TGFB3, TGFBR1, TGFBR2, TGFBRAP1, TGIF2, TGM2, TGOLN2, THAP10, THAP5, THBS1, THBS3, THBS4,
THEM6, THEMIS2, THG1L, THNSL2, THOC1, THOC2, THOC5, THOC6, THOC7, THOP1, THRA, THRB, THRSP, THTPA, THUMPD1, THUMPD3, THYN1, TIA1, TIAL1, TIAM1, TIGD1, TIGD1L2, TIGD3, TIGD7, TIMCC,
TIMM10, TIMM10B, TIMM17B, TIMM21, TIMM22, TIMM44, TIMM8B, TIMMDC1, TIMP1, TIMP2, TIMP3, TIMP4, TINF2, TJAP1, TJP1, TJP2, TK2, TKFC, TKT, TLCD3A, TLCD5, TLE1, TLE2, TLE3, TLE4,
TLE5, TLK1, TLK2, TLN1, TLN2, TLR4, TLR6, TLX2, TM2D1, TM2D2, TM2D3, TM4SF1, TM6SF1, TM6SF2, TM7SF2, TM7SF3, TM9SF1, TM9SF2, TMA7, TMBIM1, TMBIM6, TMC6, TMC7, TMCO1, TMED1,
TMED4, TMED8, TMED9, TMEFF2, TMEM106A, TMEM106B, TMEM108, TMEM109, TMEM116, TMEM119, TMEM121, TMEM121B, TMEM123, TMEM126B, TMEM127, TMEM128, TMEM129, TMEM130, TMEM132A, TMEM132B, TMEM138, TMEM139, TMEM140, TMEM141, TMEM144,
TMEM145, TMEM147, TMEM14A, TMEM14B, TMEM14C, TMEM150A, TMEM151A, TMEM160, TMEM161A, TMEM163, TMEM165, TMEM168, TMEM169, TMEM170A, TMEM175, TMEM176A, TMEM176B, TMEM178A, TMEM18, TMEM181, TMEM183A, TMEM184B, TMEM184C, TMEM192, TMEM203,
TMEM208, TMEM209, TMEM219, TMEM222, TMEM223, TMEM230, TMEM237, TMEM242, TMEM245, TMEM248, TMEM25, TMEM252, TMEM254, TMEM255A, TMEM258, TMEM259, TMEM260, TMEM263, TMEM268, TMEM37, TMEM38A, TMEM39A, TMEM39B, TMEM41A, TMEM42,
TMEM43, TMEM47, TMEM50B, TMEM54, TMEM59, TMEM59L, TMEM62, TMEM63B, TMEM63C, TMEM64, TMEM65, TMEM68, TMEM69, TMEM74, TMEM80, TMEM86A, TMEM87A, TMEM8B, TMEM9, TMEM97, TMEM98, TMEM9B, TMF1, TMOD1, TMOD2,
TMOD3, TMSB10, TMSB4X, TMSB4XP4, TMSB4Y, TMT1A, TMTC1, TMTC2, TMTC3, TMTC4, TMUB1, TMUB2, TMX1, TMX2, TNC, TNFAIP1, TNFAIP2, TNFRSF10B, TNFRSF14, TNFRSF1B, TNFRSF21, TNFRSF25, TNFSF13, TNFSF4, TNFSF9,
TNIK, TNIP1, TNK2, TNKS, TNKS2, TNNC1, TNNC2, TNNI1, TNNI2, TNNT1, TNNT3, TNPO1, TNPO2, TNPO3, TNR, TNRC6A, TNRC6B, TNRC6C, TNS1, TNS2, TNS3, TOB1, TOB2, TOE1, TOGARAM1,
TOLLIP, TOM1, TOM1L1, TOM1L2, TOMM22, TOMM34, TOMM40, TOMM40L, TOMM5, TOMM7, TOMM70, TONSL, TOP1, TOP2B, TOP3A, TOPBP1, TOPORS, TOR1A, TOR1AIP1, TOR1AIP2, TOR1B, TOR3A, TOX4, TP53, TP53BP1,
TP53BP2, TP53I11, TP53INP1, TP53INP2, TP53RK, TP53TG5, TPBG, TPCN1, TPCN2, TPD52, TPD52L1, TPD52L2, TPGS1, TPGS2, TPH1, TPI1, TPM2, TPM4, TPP1, TPP2, TPR, TPRA1, TPRG1L, TPRKB, TPSD1,
TPST1, TPT1, TPTE2, TRA2B, TRAF3, TRAF3IP2, TRAF4, TRAF6, TRAF7, TRAFD1, TRAK2, TRAM1, TRANK1, TRAPPC1, TRAPPC10, TRAPPC11, TRAPPC12, TRAPPC2L, TRAPPC3, TRAPPC4, TRAPPC6B, TRAPPC9, TREH, TREM2, TRERF1,
TRIB1, TRIB2, TRIM11, TRIM14, TRIM16, TRIM17, TRIM2, TRIM22, TRIM23, TRIM24, TRIM25, TRIM26, TRIM27, TRIM28, TRIM3, TRIM32, TRIM33, TRIM35, TRIM36, TRIM37, TRIM41, TRIM44, TRIM46, TRIM52, TRIM58,
TRIM59, TRIM62, TRIM65, TRIM68, TRIM69, TRIM73, TRIM74, TRIM8, TRIM9, TRIO, TRIOBP, TRIP10, TRIP11, TRIP12, TRIP13, TRIP4, TRIP6, TRIR, TRIT1, TRMT1, TRMT10A, TRMT10B, TRMT112, TRMT13, TRMT1L,
TRMT2A, TRMT5, TRMT6, TRMT9B, TRNAU1AP, TRNT1, TRO, TRPC1, TRPM2, TRPM3, TRPM7, TRPS1, TRPT1, TRPV6, TRRAP, TRUB1, TRUB2, TSC1, TSC2, TSC22D2, TSC22D3, TSEN15, TSEN2, TSEN54, TSFM,
TSG101, TSHZ1, TSHZ2, TSHZ3, TSLIG1, TSLIG2, TSLIG3A, TSLIG3B, TSLIG3C, TSN, TSNARE1, TSNAX, TSPAN13, TSPAN14, TSPAN17, TSPAN2, TSPAN31, TSPAN32, TSPAN33, TSPAN4, TSPAN5, TSPAN6, TSPAN7, TSPO, TSPOAP1,
TSPYL1, TSPYL4, TSR1, TSR2, TSR3, TSSC4, TSSK3, TSSK4, TSTD2, TTBK1, TTBK2, TTC1, TTC13, TTC14, TTC17, TTC19, TTC21B, TTC23, TTC3, TTC31, TTC33, TTC38, TTC4, TTC5, TTC7A,
TTC7B, TTC8, TTC9, TTC9B, TTC9C, TTI2, TTL, TTLL1, TTLL10, TTLL11, TTLL5, TTLL7, TTN, TTPAL, TTR, TTYH1, TTYH2, TTYH3, TUB, TUBA3C, TUBA4A, TUBA8, TUBB1, TUBB3, TUBB6,
TUBB8, TUBE1, TUBG1, TUBG2, TUBGCP2, TUBGCP3, TUBGCP4, TUBGCP5, TUBGCP6, TUFM, TULP3, TULP4, TUSC1, TUSC2, TUT1, TUT4, TUT7, TVP23C, TWF1, TWF2, TWSG1, TXLNA, TXLNB, TXLNG, TXN,
TXN2, TXNDC11, TXNDC15, TXNDC16, TXNDC5, TXNIP, TXNL1, TXNL4B, TXNRD1, TYK2, TYMS, TYRO3, TYROBP, TYW1, TYW2, TYW3, U2AF1, U2AF1L4, U2SURP, UACA, UBA1, UBA2, UBA3, UBA5, UBA52,
UBA6, UBAC1, UBALD1, UBALD2, UBAP1, UBAP2, UBB, UBC, UBE2A, UBE2B, UBE2C, UBE2D3, UBE2D4, UBE2E2, UBE2E3, UBE2F, UBE2G1, UBE2H, UBE2I, UBE2J1, UBE2K, UBE2L3, UBE2L6, UBE2M, UBE2N,
UBE2O, UBE2Q1, UBE2Q2, UBE2R2, UBE2V1, UBE2V2, UBE2Z, UBE3A, UBE3B, UBE3C, UBE4A, UBE4B, UBFD1, UBIAD1, UBL4A, UBL5, UBL7, UBLCP1, UBN1, UBN2, UBP1, UBQLN2, UBQLN4, UBR1, UBR2,
UBR3, UBR4, UBR7, UBTD2, UBTF, UBXN10, UBXN11, UBXN2A, UBXN4, UBXN6, UBXN7, UCHL1, UCHL3, UCHL5, UCK1, UCKL1, UCN, UCP2, UEVLD, UFD1, UFL1, UFSP1, UFSP2, UGDH, UGGT1,
UGP2, UGT8, UHRF2, ULBP2, ULK1, ULK2, ULK3, UNC119, UNC13A, UNC13B, UNC50, UNC5A, UNC5B, UNC5C, UNC5D, UNC79, UNC80, UNC93B1, UNG, UNK, UPF1, UPF2, UPF3A, UPF3B, UQCC2,
UQCC4, UQCRC1, UQCRC2, UQCRFS1, UQCRH, URB1, URGCP, URI1, URM1, UROD, USB1, USF2, USF3, USH1C, USP1, USP10, USP11, USP14, USP19, USP2, USP20, USP21, USP22, USP24, USP25,
USP30, USP31, USP32, USP33, USP34, USP35, USP36, USP37, USP38, USP39, USP40, USP42, USP46, USP47, USP49, USP5, USP53, USP54, USP6, USP6NL, USP8, USP9X, USP9Y, USPL1, UTF1,
UTP14A, UTP14C, UTP20, UTP23, UTP25, UTP3, UTP4, UTRN, UTY, UVRAG, UXS1, UXT, VAC14, VAMP1, VAMP2, VAMP3, VAMP4, VAMP5, VAMP7, VAMP8, VANGL2, VAPA, VAPB, VARS2, VASH1,
VAT1, VAT1L, VBP1, VCAN, VCF1, VCL, VCP, VCPIP1, VDAC1, VDAC2, VDAC3, VEGFA, VEGFB, VEZF1, VEZT, VGF, VHL, VIL1, VILL, VIM, VIPAS39, VIPR1, VIRMA, VKORC1, VKORC1L1,
VLDLR, VMA12, VMO1, VMP1, VN1R1, VOPP1, VPS13A, VPS13B, VPS13C, VPS13D, VPS18, VPS25, VPS26A, VPS26B, VPS26C, VPS28, VPS29, VPS33A, VPS35, VPS35L, VPS36, VPS37A, VPS37B, VPS37C, VPS39,
VPS41, VPS45, VPS4A, VPS4B, VPS51, VPS52, VPS53, VPS72, VPS8, VPS9D1, VRK2, VRK3, VSIR, VSNL1, VSTM2A, VSTM2L, VSTM4, VTA1, VTI1B, VWA1, VWA5A, VWA8, VWF, VXN, WAC,
WAPL, WARS1, WAS, WASF1, WASF2, WASF3, WASH6P, WASHC2A, WASL, WBP1, WBP11, WBP1L, WBP2, WBP4, WDFY1, WDFY2, WDFY3, WDPCP, WDR1, WDR11, WDR12, WDR13, WDR17, WDR18, WDR20,
WDR24, WDR26, WDR31, WDR35, WDR36, WDR41, WDR43, WDR44, WDR45, WDR45B, WDR46, WDR48, WDR54, WDR55, WDR59, WDR6, WDR7, WDR70, WDR74, WDR75, WDR81, WDR82, WDR83, WDR86, WDR87,
WDR90, WDR91, WDR97, WDTC1, WFIKKN2, WFS1, WHAMM, WHR1, WHRN, WIPF1, WIPI1, WIPI2, WIZ, WLS, WNK2, WNT5B, WNT6, WRNIP1, WSB1, WSB2, WSCD1, WSCD2, WTAP, WWC1, WWC2,
WWC3, WWP1, WWP2, WWTR1, XAF1, XAGE3, XBP1, XIAP, XKR6, XKR8, XPA, XPC, XPNPEP1, XPNPEP3, XPO1, XPO4, XPO5, XPO6, XPO7, XPR1, XRCC1, XRCC3, XRCC5, XRCC6, XRN1,
XRN2, XRRA1, XTBD1, XYLT1, XYLT2, YAE1, YAF2, YARS1, YARS2, YBEY, YBX1, YBX3, YEATS2, YIF1A, YIF1B, YIPF2, YIPF3, YIPF4, YIPF5, YIPF6, YJU2, YKT6, YME1L1, YOD1, YPEL1,
YRDC, YS003, YTHDC2, YTHDF1, YWHAB, YWHAE, YWHAG, YWHAH, YWHAQ, YWHAZ, YY1, YY1AP1, ZBED1, ZBED3, ZBED4, ZBED5, ZBTB1, ZBTB10, ZBTB11, ZBTB14, ZBTB16, ZBTB17, ZBTB18, ZBTB20, ZBTB21,
ZBTB22, ZBTB24, ZBTB25, ZBTB3, ZBTB33, ZBTB34, ZBTB35, ZBTB37, ZBTB4, ZBTB44, ZBTB45, ZBTB47, ZBTB6, ZBTB7C, ZC2HC1A, ZC3H11A, ZC3H12C, ZC3H13, ZC3H14, ZC3H15, ZC3H18, ZC3H4, ZC3H7A, ZC3HAV1, ZC4H2,
ZCCHC12, ZCCHC14, ZCCHC17, ZCCHC24, ZCCHC3, ZCCHC8, ZCRB1, ZDBF2, ZDHHC1, ZDHHC11, ZDHHC12, ZDHHC14, ZDHHC16, ZDHHC17, ZDHHC18, ZDHHC2, ZDHHC20, ZDHHC21, ZDHHC22, ZDHHC3, ZDHHC4, ZDHHC5, ZDHHC6, ZDHHC7, ZDHHC8,
ZEB1, ZEB2, ZER1, ZFAND1, ZFAND2A, ZFAND2B, ZFAND3, ZFAND5, ZFAND6, ZFC3H1, ZFHX2, ZFHX3, ZFHX4, ZFP1, ZFP28, ZFP3, ZFP36, ZFP36L1, ZFP36L2, ZFP41, ZFP57, ZFP62, ZFP64, ZFP82, ZFP90,
ZFP91, ZFPL1, ZFPM1, ZFR, ZFTRAF1, ZFX, ZFY, ZFYVE1, ZFYVE16, ZFYVE19, ZFYVE21, ZFYVE26, ZFYVE27, ZFYVE9, ZHX1, ZHX2, ZHX3, ZIC1, ZIC2, ZIC3, ZIC4, ZIK1, ZKSCAN1, ZKSCAN5, ZKSCAN7,
ZMAT1, ZMAT2, ZMAT3, ZMAT5, ZMIZ1, ZMPSTE24, ZMYM2, ZMYM3, ZMYM4, ZMYM5, ZMYM6, ZMYND10, ZMYND19, ZMYND8, ZNF106, ZNF117, ZNF12, ZNF124, ZNF141, ZNF142, ZNF143, ZNF146, ZNF148, ZNF154, ZNF169,
ZNF17, ZNF174, ZNF175, ZNF18, ZNF182, ZNF184, ZNF189, ZNF195, ZNF197, ZNF200, ZNF205, ZNF207, ZNF211, ZNF213, ZNF217, ZNF219, ZNF22, ZNF222, ZNF224, ZNF23, ZNF230, ZNF232, ZNF235, ZNF236, ZNF24,
ZNF248, ZNF25, ZNF251, ZNF254, ZNF26, ZNF263, ZNF264, ZNF273, ZNF276, ZNF280D, ZNF281, ZNF282, ZNF287, ZNF292, ZNF296, ZNF3, ZNF302, ZNF317, ZNF318, ZNF32, ZNF322, ZNF324, ZNF329, ZNF331, ZNF335,
ZNF337, ZNF33B, ZNF341, ZNF346, ZNF347, ZNF35, ZNF354A, ZNF354B, ZNF354C, ZNF358, ZNF362, ZNF365, ZNF367, ZNF37A, ZNF384, ZNF385A, ZNF394, ZNF397, ZNF398, ZNF41, ZNF410, ZNF416, ZNF417, ZNF426, ZNF428,
ZNF429, ZNF436, ZNF439, ZNF44, ZNF441, ZNF444, ZNF445, ZNF451, ZNF454, ZNF460, ZNF462, ZNF479, ZNF48, ZNF485, ZNF488, ZNF496, ZNF502, ZNF503, ZNF507, ZNF511, ZNF512, ZNF513, ZNF514, ZNF518B, ZNF524,
ZNF528, ZNF529, ZNF532, ZNF536, ZNF541, ZNF543, ZNF554, ZNF555, ZNF557, ZNF558, ZNF561, ZNF562, ZNF565, ZNF566, ZNF57, ZNF574, ZNF575, ZNF576, ZNF577, ZNF579, ZNF580, ZNF583, ZNF584, ZNF585B, ZNF586,
ZNF587, ZNF587B, ZNF589, ZNF595, ZNF597, ZNF608, ZNF609, ZNF611, ZNF618, ZNF619, ZNF620, ZNF621, ZNF622, ZNF626, ZNF627, ZNF629, ZNF638, ZNF639, ZNF644, ZNF649, ZNF652, ZNF653, ZNF654, ZNF660, ZNF664,
ZNF670, ZNF672, ZNF680, ZNF687, ZNF688, ZNF689, ZNF69, ZNF692, ZNF7, ZNF700, ZNF701, ZNF703, ZNF706, ZNF708, ZNF710, ZNF711, ZNF713, ZNF714, ZNF726, ZNF740, ZNF746, ZNF75A, ZNF76, ZNF764, ZNF768,
ZNF770, ZNF771, ZNF773, ZNF780A, ZNF780B, ZNF784, ZNF79, ZNF791, ZNF8, ZNF800, ZNF808, ZNF827, ZNF83, ZNF830, ZNF839, ZNF84, ZNF841, ZNF844, ZNF862, ZNF875, ZNF90, ZNF92, ZNG1A, ZNG1B, ZNHIT1,
ZNHIT3, ZNHIT6, ZNRD2, ZNRF2, ZNRF3, ZPR1, ZRANB1, ZRANB2, ZRSR2, ZSCAN1, ZSCAN18, ZSCAN20, ZSCAN29, ZSCAN30, ZSWIM1, ZSWIM5, ZSWIM6, ZSWIM8, ZW10, ZXDA, ZXDC, ZYG11B, ZYX, ZZEF1, ZZZ3
